Organism: Candida tropicalis MYA-3404
Source: Gene Ontology annotations
Aspect: molecular function
Evidence codes: IEA electronic annotation

Genes annotated directly: enables, IEA (5):
CTRG_03718 MRE11 DCP2 CTRG_02467 CTRG_01499

GO term: manganese ion binding
Binding to a manganese ion (Mn).
Identifier: GO:0030145
Synonyms: manganese binding; Mn binding
Parent terms: is a transition metal ion binding
